Organism: Homo sapiens
Source: Gene Ontology annotations
Aspect: molecular function
Evidence codes: EXP inferred from experiment; IBA biological aspect of ancestor; IDA direct assay; IEA electronic annotation; IMP mutant phenotype; ISS sequence or structural similarity

Genes annotated directly (1):
- SORD (sorbitol dehydrogenase): enables, EXP PMID:12962626; IMP PMID:32367058; IDA PMID:3365415; IDA PMID:6870831; 4 more

GO term: L-iditol 2-dehydrogenase (NAD+) activity
Catalysis of the reaction: L-iditol + NAD+ = L-sorbose + NADH + H+. Acts on a number of sugar alcohols, including (but not limited to) L-iditol, D-glucitol, D-xylitol, and D-galactitol.
Identifier: GO:0003939
Parent terms: is a alcohol dehydrogenase (NAD+) activity
